Curated Gene Ontology annotations of one organism
Evidence codes: EXP inferred from experiment; IDA direct assay

formate dehydrogenase (coenzyme F420) activity (molecular function, GO:0043794)
- fdhB (F420-dependent formate dehydrogenase subunit beta): enables, EXP PMID:2661536; enables, EXP PMID:3944055; enables, EXP PMID:3801411
- fdhA (F420-dependent formate dehydrogenase subunit alpha): enables, EXP PMID:7061389; enables, EXP PMID:3944055; enables, EXP PMID:3801411

formate transmembrane transporter activity (molecular function, GO:0015499)
- fdhC (Probable formate transporter): enables, IDA PMID:1378430

Organism: Methanobacterium formicicum
